Compound: PD027679
Species: Homo sapiens
Database: Probes & Drugs

Targets (26):
- KMT2A (lysine methyltransferase 2A): biochemical pActivity 4.5
- SKA: biochemical pActivity 5.69
- ATG4B (autophagy related 4B cysteine peptidase): biochemical pActivity 5.06
- RPL19A: biochemical pActivity 4.95
- ALDH1A1 (aldehyde dehydrogenase 1 family member A1): biochemical pActivity 4.9
- CDK5R1 (cyclin dependent kinase 5 regulatory subunit 1): biochemical pActivity 4.39
- HTT (huntingtin): biochemical pActivity 5.95
- GPR35 (G protein-coupled receptor 35): biochemical pActivity 6.0
- PLA2G1B (phospholipase A2 group IB): biochemical pActivity 5.11
- PKM (pyruvate kinase M1/2): biochemical pActivity 4.85
- RECQL (RecQ like helicase): biochemical pActivity 4.9
- CAWG_05553: cellular pActivity 5.18
- CDK5 (cyclin dependent kinase 5): biochemical pActivity 4.39
- FTL (ferritin light chain): biochemical pActivity 4.45
- DDIT3 (DNA damage inducible transcript 3): biochemical pActivity 6.8
- MEN1 (menin 1): biochemical pActivity 5.1
- APAF1 (apoptotic peptidase activating factor 1): biochemical pActivity 4.5
- MAPK1 (mitogen-activated protein kinase 1): biochemical pActivity 4.75
- NSD2 (nuclear receptor binding SET domain protein 2): biochemical pActivity 5.15
- THRB (thyroid hormone receptor beta): biochemical pActivity 4.88
- NPSR1 (neuropeptide S receptor 1): biochemical pActivity 5.2
- BLM (BLM RecQ like helicase): biochemical pActivity 4.6
- MAPT (microtubule associated protein tau): biochemical pActivity 5.8
- POLB (DNA polymerase beta): biochemical pActivity 4.45
- RORC (RAR related orphan receptor C): biochemical pActivity 5.1
- FFP: biochemical pActivity 4.5
